# phospholipase D-activating G protein-coupled receptor signaling pathway

Organism: Macaca mulatta
Source: Gene Ontology annotations
Aspect: biological process
Evidence codes: IEA electronic annotation

A G protein-coupled receptor signaling pathway in which the signal is transmitted via the activation of phospholipase D (PLD) and a subsequent increase in the intracellular concentration of phosphatidic acid (PA).

Genes annotated directly (1):
- CCL5 (C-C motif chemokine ligand 5): involved in, IEA

Identifier: GO:0031583
Synonyms: G-protein signalling, phospholipase D activating pathway; phospholipase D-activating G-protein coupled receptor signaling pathway
Parent terms: is a G protein-coupled receptor signaling pathway
